Set: abnormal head development
Species: Mus musculus (genes given as human orthologs)
Database: Harmonizome dataset MPO Gene-Phenotype Associations
Description: anomaly in the process in which the anatomical structures of the head are generated and organized (Mammalian Phenotype Ontology, MP_0012176)
Link: http://www.informatics.jax.org/searches/Phat.cgi?id=MP:0012176
Set type: phenotype
Association: gene-phenotype associations from phenotyping studies of knockout mice
Measurement: association by various assays depending on phenotype

Genes (37):
ALDH1A3 ALX3 APC ATP2C1 BMP4 BTAF1 DKK1 DLX5 DYNC2LI1 FGFR1 FN1 FUZ GLMN HAS2 HDAC1 HECTD1 HIF1A HIRA KAT2A LHX1 MAPK7 MED12 MIXL1 OTX2 OVOL2
PDPK1 PMM2 PRDM1 PTK2 RSPO2 SKI SOX10 SSBP3 STK11 TMOD1 TTN VCL
